Organism: Mus musculus
Source: MSigDB 2026.2.Mm, Mammalian Phenotype Ontology

Members (95):
4931414P19Rik Acads Akt1 Aldh1l1 Aldh1l2 Aldh5a1 Aldh7a1 Ap1g1 Arg1 Asl Aspa Ass1 B4galt1 BC004004 Bckdhb Bcs1l Cacna1a Cand2 Cbs Cdo1 Col1a1 Crym Cth Ctsl Cxcr2
Dao Dbt Dclk3 Dio3 Dnajc12 Duox2 Duoxa2 Folh1 Gclm Gcnt4 Gdap2 Ggt1 Ghr Got1l1 Hip1 Hnf1a Hpn Itprid2 Kcnj6 Lhx3 Mchr1 Med1 Mtrr Naxd Ncf2
Ncor1 Ndufa1 Oat Otc Pax8 Pdk4 Pdxp Pdyn Pnpla7 Pomc Pou1f1 Prlr Prodh Ptprt Pycr2 Rgn Rora Runx2 Shmt1 Sirt1 Slc16a2 Slc25a32 Slc26a7 Slc30a10 Slc38a3
Slc38a4 Slc38a8 Slc43a2 Slc5a5 Slc6a13 Slc6a6 Slco1c1 Smpd3 Spr Srr Tg Thra Thrb Tpst2 Trh Trhr Tshr Ttr Ucp1 Vgf

Set: MP_DECREASED_AMINO_ACID_LEVEL
reduction in the amount of a carboxylic acid containing one or more amino groups (-NH2) and a carboxyl (-COOH) group
Exact source: MP:0014528
